Disease: autosomal recessive nonsyndromic deafness 119
Species: Xenopus laevis
Database: Alliance of Genome Resources disease annotations
Description: An autosomal recessive nonsyndromic deafness characterized by mild to profound sensorineural hearing loss that has material basis in compound heterozygous mutation in the AFG2B gene on chromosome 15q21.
Identifier: DOID:0070673
Synonyms: autosomal recessive deafness 119; DFNB119; HEARING LOSS, AUTOSOMAL RECESSIVE 119
Parent terms: is a autosomal recessive nonsyndromic deafness
Evidence codes: IEA electronic annotation

Associated genes (1):
- afg2b.L (AFG2 AAA ATPase homolog B L homeolog): implicated via orthology, IEA based on AFG2B (Hsa)
